Organism: Mus musculus
Source: MSigDB 2026.2.Mm, Mammalian Phenotype Ontology

Members (18):
Alms1, Bag6, Bcl2, Cldn4, Fan1, Fas, Gadd45a, Gdnf, Hoxb3os, Mks1, Mocos, Mta2, Mtss1, Nfe2l2, Pkd1, Pkd2, Rrm2b, Tulp3

Set: MP_INCREASED_KIDNEY_CELL_PROLIFERATION
increase in the expansion rate of any kidney cell population by cell division
Exact source: MP:0011440
